Transcription factor: FOXO3 (forkhead box O3)
Species: Homo sapiens
Database: ChEA3 tissue library, breast
Content: genes co-expressed with the factor in samples of this tissue

Co-expressed genes (300):
KLF9, NCOA1, PPP1R12B, PIK3R1, PER2, FMO2, SASH1, PDK4, ARID5B, LIFR, TXNIP, AKAP13, LPP, HLF, RHOU, PDZRN3, TGFBR3, SMARCA2, ISM1, BICRAL, SESN1, LMOD1, GSN, NFIA, ZBTB16,
ATF7, IGSF10, RERE, CREBBP, SPARCL1, ADAMTS5, SYNE2, SERPING1, DCN, MFAP4, LAMA2, EDN3, OSBPL1A, MBNL2, R3HDM2, CD302, KIT, PLPP3, ACTA2, RGL1, ARID1B, KMT2E, ITPR2, ASH1L, OXTR,
SSPN, JCHAIN, IGF1, CEP68, KCTD12, MARF1, CBX7, HERC1, USF3, MYH11, FAM13A, SETBP1, UTRN, CRTC3, APOLD1, LDB2, PLSCR4, FILIP1L, H6PD, ADGRA2, CXCL12, RREB1, PER1, KIAA1217, DEPP1,
NFIB, CX3CL1, CHL1, CCNI, TCF7L2, ITPKB, A2M, SLIT3, NIPBL, KLF11, C1R, SPEN, MPDZ, ARRDC3, VEGFD, ZNF521, PLEKHG1, JUN, FOXO1, FXYD6, AFF1, MAGI1, NDRG2, IGHA2, COL14A1,
MTUS1, ECM2, SP1, ANGPTL1, MRTFB, PRDM2, BRD10, AQP1, ZNF292, C1RL, EGR1, SCARA5, DENND4C, ZNF33A, OGN, EGR2, PTPRB, EEF2K, SNRK, EIF4E3, FOXN3, PDGFD, CALCOCO1, WASF2, SKI,
GNAQ, TNN, SEMA5A, SERPINF1, TCF4, C1S, LRP1, MYLK, TNS1, ECRG4, RALGAPA2, SVEP1, COL6A6, EZH1, EBF1, SELENOP, WDTC1, ZFP36L2, BOC, CYYR1, TBX15, CNN1, GAS7, PRELP, CD34,
DCHS1, PHIP, SYNM, ZBTB20, ZFP36L1, CD93, MXI1, PDGFRA, NFAT5, RP11-1166P10.8, ENTREP1, ITGA9, ANKS1A, PLPP1, ACACB, KLF4, SYNPO2, RAI2, NFIC, JAM2, NCOR1, PARD3B, MED12, ATXN1, OMD,
SPTBN1, TNXB, SH3PXD2B, PODN, TBC1D5, MYO9A, MAML2, ADH1B, NID1, KLHL24, FBLN5, CDH5, KDR, AL513122.2, ADGRL4, SCAF8, TSC22D3, BAZ2B, DOCK1, PTPRS, ARHGEF10L, PHF3, KMT2A, CHD9, INO80D,
ATF7IP, LATS1, CHD2, FBXO32, VPS13D, HIPK3, NFIX, PCDH18, PECAM1, CSF1R, ZBTB24, ISLR, ZFP36, TMT1A, JMJD1C, CTSO, TMEM204, TULP4, EPS15, GNG7, GIMAP6, RUNX1T1, LYVE1, ARHGEF6, DDX17,
PNRC1, RGMA, CYBRD1, SNX29, CREBRF, MTMR3, CPXM2, GCC2, PLEKHH2, EGFLAM, GPR34, MAFB, CD36, BRD1, C1orf198, ZNF33B, SCAF11, ATRX, ZBTB4, TCN2, SMYD1, CMYA5, TTC3, DUSP1, CEP350,
TNS2, LHFPL6, ARNT, ANGPTL2, SEMA3G, PDLIM3, ANKRD17, DAAM2, SUN2, HPSE2, FRY, DYRK1A, KIAA1671, USP34, REV3L, FYCO1, STAC2, EPAS1, RBPMS, SPRY1, ARHGEF40, MEF2A, PRRC2B, TEK, AGO4,
LONRF1, DPT, SUSD6, GOLGB1, AK5, CCL14, ARSD, MGA, SOX10, CCDC80, SORBS1, ZC3H6, PDGFRL, ABCA10, PUM1, GAB1, S1PR1, GALNT16, OLFML1, SOS1, EDNRB, UBN2, RBM33, BMPR2, CFD
